sulfur amino acid transport
Homo sapiens, Gene Ontology annotations

The directed movement of amino acids containing sulfur (cystine, methionine and their derivatives) into, out of or within a cell, or between cells, by means of some agent such as a transporter or pore.

Identifier: GO:0000101
Synonyms: sulphur amino acid transport
Parent terms: is a carboxylic acid transport; is a nitrogen compound transport; is a sulfur compound transport
Child terms with annotated genes: L-cystine transport (6); methionine transport (3); L-cysteine transport (3)
Aspect: biological process
Evidence codes: IEA electronic annotation

Genes annotated directly (1):
- SLC22A4 (solute carrier family 22 member 4): involved in, IEA

Further genes annotated to more specific terms (12):
CTNS MFSD12 SLC1A1 SLC1A2 SLC1A4 SLC3A1 SLC3A2 SLC43A2 SLC7A11 SLC7A13 SLC7A5 SLC7A9
